# GOBP_RESPONSE_TO_TESTOSTERONE

Organism: Homo sapiens
Source: MSigDB 2026.2.Hs, GO biological process

response to testosterone

Members (41):
SLC39A9 GBA1 BGLAP SRD5A2 HOXA9 PLN NKX3-1 EPO GNRH1 HOXA11 THBS1 HOXB13 HOXD13 CFLAR TBXA2R GPI MSTN SRD5A1 HOXA10 ELK1 HMGCS2 NCOA4 CA9 HOXA13 TSPO
XRN1 SPP1 PSPH CBL PARK7 CAD FOXP1 NASP SIRT1 CALR EDN1 NCF1 EFCAB6 DUSP1 AR AVP

Exact source: GO:0033574
